Organism: Rattus norvegicus
Source: miEAA, miRWalk Pathways mature

microRNAs (14):
- rno-miR-1-3p
- rno-let-7a-5p
- rno-miR-18a-5p
- rno-miR-30d-5p
- rno-miR-124-3p
- rno-miR-30a-5p
- rno-miR-21-5p
- rno-miR-30c-5p
- rno-miR-499-5p
- rno-miR-30b-5p
- rno-miR-134-5p
- rno-miR-30e-5p
- rno-let-7d-5p
- rno-miR-376b-5p

microRNA set: WP358 MAPK signaling pathway
